Kinase: NTRK1 (neurotrophic receptor tyrosine kinase 1)
Species: Homo sapiens
Database: KEA3, PIPs library
Content: binding partners predicted by PIPs

Interacting proteins (10):
CD3E, EFNB2, HLA-DMB, LCP2, MATK, PRKCI, RIN1, SH2D1A, SH2D2A, ZAP70
